Organism: Mus musculus
Source: DIANA-TarBase v9

Targets supported by HITS-CLIP (6):
- Josd1 (Josephin domain containing 1)
- Rc3h2 (ring finger and CCCH-type zinc finger domains 2)
- Herc2 (HECT and RLD domain containing E3 ubiquitin protein ligase 2)
- Runx1 (runt related transcription factor 1)
- Dpy19l4 (dpy-19 like 4)
- Mapk14 (mitogen-activated protein kinase 14)

microRNA: mmu-miR-7647-5p
